Organism: Macaca mulatta
Source: Gene Ontology annotations
Aspect: molecular function
Evidence codes: IEA electronic annotation

Genes annotated directly (2):
- ABCA4 (ATP binding cassette subfamily A member 4): enables, IEA
- ATP8B1 (ATPase phospholipid transporting 8B1): enables, IEA

Further genes annotated to more specific terms (11):
ATP10D, ATP11A, CDC50B, ATP10B, CDC50A, ATP11C, ATP8A1, ATP10A, ABCA3, ATP8A2, ATP8B2

GO term: flippase activity
Catalysis of the movement of lipids from the exoplasmic to the cytosolic leaflet of a membrane, using energy from the hydrolysis of ATP.
Identifier: GO:0140327
Synonyms: flippase activity (exoplasmic to cytosolic leaflet)
Parent terms: is a ATPase-coupled intramembrane lipid carrier activity
Child terms with annotated genes: aminophospholipid flippase activity (7); glycerophospholipid flippase activity (9); N-retinylidene-phosphatidylethanolamine flippase activity (1); glycosylceramide flippase activity (3)
